PMC10291055-DataSheet 2.xlsx-DAVID Top 2 Genes up-Annotation Cluster 1 Cholesterol Metabolism
Homo sapiens, Enrichr library Rummagene signatures

Study: PMC10291055
Set type: gene sets mined from supplementary tables of open-access papers
Resource: https://rummagene.com/

Labelled up (43):
EBP, SULT1A1, LEPR, FDFT1, PLA2G4A, HACD4, CAT, SCD, CDS2, TM7SF2, FADS2, HMGCS1, MVD, SQLE, DHCR7, ERLIN1, LSS, HSD17B12, INSIG2, MVK, SULT1A4, MSMO1, LDLR, ERG28, PLPP6,
TBXAS1, CEPT1, PNPLA3, HSD17B6, SULT1A3, VLDLR, INSIG1, SC5D, HSD17B7, PRKAB2, NPC1, HMGCR, SULT1A2, NSDHL, NPC2, FADS1, MID1IP1, PPARD
